Organism: Homo sapiens
Source: Harmonizome
Disease- or phenotype-causing gene mutations for heritable human diseases or phenotypes curated from biomedical publications

## pigment disorder, reticulate
Genes: POLA1

## {angioedema induced by ace inhibitors, susceptibility to}
Genes: XPNPEP2

## spastic paraplegia 34, x-linked
Genes: SPG34

## glycogen storage disease, type ixa1
Genes: PHKA2

## muscular dystrophy, limb-girdle, type 2c
Genes: SGCG

## myopathy, actin, congenital, with cores
Genes: ACTA1

## adenosine deaminase deficiency, partial
Genes: ADA

## hypercholanemia, familial
Genes: BAAT, EPHX1, TJP2

## left ventricular noncompaction 5
Genes: MYH7

## spinal muscular atrophy with progressive myoclonic epilepsy
Genes: ASAH1

## {hypertension, essential, susceptibility to, 1}
Genes: HYT1

## cenani-lenz syndactyly syndrome
Genes: LRP4

## polymicrogyria, symmetric or asymmetric
Genes: TUBB2B

## {toxic epidermal necrolysis, susceptibility to}
Genes: HLA-B

## spastic paraplegia 49, autosomal recessive
Genes: TECPR2

## growth hormone deficiency, isolated, type ib
Genes: GH1, GHRHR

## {hypertriglyceridemia, susceptibility to}
Genes: APOA5, HTGS, LIPI

## {prostate cancer, hereditary, 2, susceptibility to}
Genes: ELAC2

## mucolipidosis ii alpha/beta
Genes: GNPTAB

## arthrogryposis, distal, type 5
Genes: PIEZO2

## bare lymphocyte syndrome, type ii, complementation group e
Genes: RFX5

## {diabetes mellitus, insulin-dependent, x-linked}
Genes: IDDMX

## ?spastic paraplegia 72, autosomal dominant
Genes: REEP2

## advanced sleep phase syndrome, familial, 1
Genes: PER2

## retinal arterial macroaneurysm with supravalvular pulmonic stenosis
Genes: IGFBP7

## {?amyloidosis, secondary, susceptibility to}
Genes: APCS

## 3-methylglutaconic aciduria with deafness, encephalopathy, and leigh-like syndrome
Genes: SERAC1

## {meconium ileus in cystic fibrosis, susceptibility to}
Genes: CFM1

## {psoriasis susceptibility 4}
Genes: PSORS4

## nephrotic syndrome, type 6
Genes: PTPRO


Collection: OMIM Gene-Disease Associations
